GO term: positive regulation of exocytosis
Species: Aspergillus nidulans FGSC A4
Database: Gene Ontology annotations
Description: Any process that activates or increases the frequency, rate or extent of exocytosis.
Identifier: GO:0045921
Synonyms: up regulation of exocytosis; up-regulation of exocytosis; upregulation of exocytosis
Parent terms: is a regulation of exocytosis; is a positive regulation of secretion by cell
Regulates: positively regulates exocytosis
Aspect: biological process
Evidence codes: IEA electronic annotation

Genes annotated directly (1):
- rho3 (Rho family GTPase RHO3): involved in, IEA
